DNA strand elongation involved in mitotic DNA replication
Dictyostelium discoideum, Gene Ontology annotations

Any DNA strand elongation involved in mitotic cell cycle DNA replication.

Identifier: GO:1902983
Synonyms: DNA strand elongation involved in mitotic cell cycle DNA replication
Parent terms: is a DNA strand elongation involved in nuclear cell cycle DNA replication; is a mitotic cell cycle process; part of mitotic DNA replication
Aspect: biological process
Evidence codes: IBA biological aspect of ancestor

Genes annotated directly (1):
- gins1 (GINS complex subunit 1): involved in, IBA
